DNA-binding transcription factor activity, RNA polymerase II-specific
Aspergillus nidulans FGSC A4, Gene Ontology annotations

A DNA-binding transcription factor activity that modulates the transcription of specific gene sets transcribed by RNA polymerase II.

Identifier: GO:0000981
Synonyms: RNA polymerase II transcription factor activity, sequence-specific DNA binding; RNA polymerase II transcription factor activity, sequence-specific transcription regulatory region DNA binding; sequence-specific DNA binding RNA polymerase II transcription factor activity
Parent terms: is a DNA-binding transcription factor activity
Child terms with annotated genes: DNA-binding transcription repressor activity, RNA polymerase II-specific (7); DNA-binding transcription activator activity, RNA polymerase II-specific (43)
Aspect: molecular function
Evidence codes: IBA biological aspect of ancestor; IEA electronic annotation; IMP mutant phenotype

Genes annotated directly (1):
- ANIA_02944 (nitrogen regulatory coactivator tamA): enables, IMP PMID:24750216; IEA

Genes annotated directly: enables, IBA (58):
abaA, ace1, ace2, ANIA_00825, ANIA_01265, ANIA_01298, ANIA_01812, ANIA_01924, ANIA_01997, ANIA_02296, ANIA_02652, ANIA_02718, ANIA_02748, ANIA_02811, ANIA_02854, ANIA_03533, ANIA_03667, ANIA_03761, ANIA_03994, ANIA_04263, ANIA_04521, ANIA_04527, ANIA_04821, ANIA_05003, ANIA_05118,
ANIA_05218, ANIA_05476, ANIA_05583, ANIA_06221, ANIA_06295, ANIA_06446, ANIA_08088, ANIA_08271, ANIA_08377, ANIA_08643, ANIA_08858, ANIA_09352, ANIA_10132, ANIA_10432, ANIA_10517, areA, asqA, atfA, atfB, basR, brlA, cpcA, flbC, flbD, hapB,
hapE, mac1, napA, orsD, rlmA, sebA, somA, sreA

Genes annotated directly: enables, IBA; IEA (98):
- afoA
- amdX (protein amdX)
- ANIA_00197 (Zn(II)2Cys6 transcription factor)
- ANIA_00333 (C2H2 type zinc finger domain protein)
- ANIA_00486 (uncharacterized protein)
- ANIA_00507 (Zn(II)2Cys6 transcription factor)
- ANIA_00533 (uncharacterized protein)
- ANIA_00680 (Zn(II)2Cys6 transcription factor domain-containing protein)
- ANIA_00863 (transcription factor domain-containing protein)
- ANIA_00928 (putative C6 transcription factor RosA-like)
- ANIA_01028 (fungal specific transcription factor domain-containing protein)
- ANIA_01303 (protein scfA)
- ANIA_01599 (protein pbcR)
- ANIA_01641 (uncharacterized protein)
- ANIA_01729 (protein prnA)
- ANIA_01893 (protein silA)
- ANIA_01927 (putative C6 finger domain protein)
- ANIA_02122 (putative C6 transcription factor)
- ANIA_02270 (protein amdA)
- ANIA_02354 (Zn(II)2Cys6 transcription factor domain-containing protein)
- ANIA_02615 (Zn(II)2Cys6 transcription factor)
- ANIA_02667 (Zn(II)2Cys6 transcription factor)
- ANIA_02782 (Zn(II)2Cys6 transcription factor domain-containing protein)
- ANIA_02852 (putative C6 transcription factor (Mut3))
- ANIA_03217 (Zn(II)2Cys6 transcription factor)
- ANIA_03269 (putative transcription factor)
- ANIA_03369 (protein clrB)
- ANIA_03501 (putative C6 transcription factor)
- ANIA_03502 (putative C6 transcription factor)
- ANIA_03637 (uncharacterized protein)
- ANIA_03683 (putative C6 transcription factor)
- ANIA_03684 (uncharacterized protein)
- ANIA_04013 (FTFMHR domain-containing protein)
- ANIA_04247 (uncharacterized protein)
- ANIA_04343 (uncharacterized protein)
- ANIA_04486 (protein leuB)
- ANIA_04720 (C2H2-type zinc finger protein)
- ANIA_04744 (transcription factor domain-containing protein)
- ANIA_04785 (putative C6 transcription factor (Gal4))
- ANIA_05070 (Zn(II)2Cys6 transcription factor domain-containing protein)
- ANIA_05220 (transcription factor domain-containing protein)
- ANIA_05294 (Zn(II)2Cys6 transcription factor)
- ANIA_05299 (uncharacterized protein)
- ANIA_05431 (Zn(II)2Cys6 transcription factor)
- ANIA_05651 (Zn(II)2Cys6 transcription factor)
- ANIA_05659 (C2H2-type zinc finger protein)
- ANIA_05966 (protein rfeC)
- ANIA_06030 (uncharacterized protein)
- ANIA_06173 (putative C6 transcription factor)
- ANIA_06396 (transcription factor domain-containing protein)
- ANIA_06733 (putative C2H2 finger domain protein)
- ANIA_06759 (Zn(II)2Cys6 transcription factor domain-containing protein)
- ANIA_06790 (Zn(II)2Cys6 transcription factor domain-containing protein)
- ANIA_06832 (Zn(II)2Cys6 transcription factor)
- ANIA_06884 (Zn(II)2Cys6 transcription factor)
- ANIA_06889 (Zn(II)2Cys6 transcription factor domain-containing protein)
- ANIA_07061 (Zn(II)2Cys6 transcription factor)
- ANIA_07118 (uncharacterized protein)
- ANIA_07189 (putative C6 transcription factor)
- ANIA_07376 (Zn(II)2Cys6 transcription factor domain-containing protein)
- ANIA_07584 (fungal specific transcription factor domain-containing protein)
- ANIA_07596 (uncharacterized protein)
- ANIA_07788 (uncharacterized protein)
- ANIA_07919 (transcription factor domain-containing protein)
- ANIA_08079 (putative C6 transcription factor)
- ANIA_08111 (uncharacterized protein)
- ANIA_08164 (putative C6 transcription factor)
- ANIA_08345 (uncharacterized protein)
- ANIA_08357 (uncharacterized protein)
- ANIA_08391 (Zn(II)2Cys6 transcription factor)
- ANIA_08441 (Zn(II)2Cys6 transcription factor)
- ANIA_08447 (Zn(II)2Cys6 transcription factor)
- ANIA_08473 (uncharacterized protein)
- ANIA_08735 (Zn(II)2Cys6 transcription factor)
- ANIA_09047 (Zn(II)2Cys6 transcription factor)
- ANIA_09147 (putative C6 transcription factor (War1))
- ANIA_09293 (transcription factor domain-containing protein)
- ANIA_09395 (uncharacterized protein)
- ANIA_09516 (uncharacterized protein)
- ANIA_09538 (uncharacterized protein)
- ANIA_10120 (uncharacterized protein)
- ANIA_10192 (putative C6 transcription factor)
- ANIA_10294 (Zn(II)2Cys6 transcription factor domain-containing protein)
- ANIA_10463 (uncharacterized protein)
- ANIA_10541 (transcription factor domain-containing protein)
- ANIA_10543 (putative C6 transcription factor)
- ANIA_10679 (Zn(II)2Cys6 transcription factor)
- ANIA_10912 (Zn(II)2Cys6 transcription factor domain-containing protein)
- ANIA_10961 (uncharacterized protein)
- ANIA_10976 (uncharacterized protein)
- ANIA_11003 (Zn(II)2Cys6 transcription factor)
- ANIA_11212 (C2H2 finger domain transcription factor)
- ANIA_11228 (uncharacterized protein)
- ANIA_11818 (uncharacterized protein)
- atrR (transcription factor atrR)
- facB (C6 transcription factor FacB/Cat8)
- hxnR
- uaY

Genes annotated directly: enables, IEA (246):
acuK, acuM, aflR, alcR, alnR, amdR, ANIA_00026, ANIA_00094, ANIA_00096, ANIA_00202, ANIA_00223, ANIA_00364, ANIA_00388, ANIA_00568, ANIA_00619, ANIA_00718, ANIA_00742, ANIA_00766, ANIA_00835, ANIA_00853, ANIA_00902, ANIA_00937, ANIA_01077, ANIA_01183, ANIA_01217,
ANIA_01232, ANIA_01368, ANIA_01402, ANIA_01406, ANIA_01518, ANIA_01569, ANIA_01584, ANIA_01678, ANIA_01705, ANIA_01736, ANIA_01820, ANIA_01824, ANIA_01829, ANIA_01848, ANIA_02001, ANIA_02009, ANIA_02016, ANIA_02036, ANIA_02136, ANIA_02241, ANIA_02324, ANIA_02367, ANIA_02375, ANIA_02422, ANIA_02553,
ANIA_02597, ANIA_02644, ANIA_02650, ANIA_02672, ANIA_02677, ANIA_02725, ANIA_02763, ANIA_02780, ANIA_02785, ANIA_02826, ANIA_02839, ANIA_03050, ANIA_03075, ANIA_03108, ANIA_03250, ANIA_03280, ANIA_03290, ANIA_03300, ANIA_03356, ANIA_03385, ANIA_03391, ANIA_03420, ANIA_03433, ANIA_03506, ANIA_03650,
ANIA_03768, ANIA_03769, ANIA_03835, ANIA_03863, ANIA_03868, ANIA_03900, ANIA_03911, ANIA_03986, ANIA_04002, ANIA_04026, ANIA_04096, ANIA_04118, ANIA_04123, ANIA_04175, ANIA_04185, ANIA_04485, ANIA_04489, ANIA_04606, ANIA_04626, ANIA_04837, ANIA_04933, ANIA_04972, ANIA_05040, ANIA_05052, ANIA_05170,
ANIA_05182, ANIA_05259, ANIA_05274, ANIA_05279, ANIA_05390, ANIA_05405, ANIA_05412, ANIA_05533, ANIA_05555, ANIA_05609, ANIA_05691, ANIA_05775, ANIA_05808, ANIA_05859, ANIA_05870, ANIA_05924, ANIA_05955, ANIA_06062, ANIA_06091, ANIA_06129, ANIA_06218, ANIA_06322, ANIA_06392, ANIA_06430, ANIA_06667,
ANIA_06684, ANIA_06747, ANIA_06762, ANIA_06788, ANIA_06837, ANIA_06846, ANIA_07073, ANIA_07163, ANIA_07190, ANIA_07223, ANIA_07332, ANIA_07343, ANIA_07346, ANIA_07379, ANIA_07507, ANIA_07508, ANIA_07592, ANIA_07776, ANIA_07867, ANIA_07921, ANIA_07923, ANIA_07942, ANIA_07951, ANIA_07971, ANIA_08103,
ANIA_08125, ANIA_08129, ANIA_08161, ANIA_08177, ANIA_08298, ANIA_08355, ANIA_08426, ANIA_08431, ANIA_08460, ANIA_08469, ANIA_08506, ANIA_08509, ANIA_08529, ANIA_08535, ANIA_08590, ANIA_08596, ANIA_08636, ANIA_08645, ANIA_08655, ANIA_08666, ANIA_08732, ANIA_08753, ANIA_08774, ANIA_08778, ANIA_08885,
ANIA_08894, ANIA_08902, ANIA_08916, ANIA_08918, ANIA_08930, ANIA_08938, ANIA_08973, ANIA_09013, ANIA_09025, ANIA_09026, ANIA_09043, ANIA_09050, ANIA_09141, ANIA_09292, ANIA_09328, ANIA_09373, ANIA_09458, ANIA_10083, ANIA_10105, ANIA_10128, ANIA_10262, ANIA_10300, ANIA_10331, ANIA_10423, ANIA_10467,
ANIA_10491, ANIA_10504, ANIA_10548, ANIA_10550, ANIA_10597, ANIA_10600, ANIA_10606, ANIA_10623, ANIA_10638, ANIA_10659, ANIA_10670, ANIA_10775, ANIA_10789, ANIA_10897, ANIA_10910, ANIA_10911, ANIA_10957, ANIA_10979, ANIA_11093, ANIA_11098, ANIA_11099, ANIA_11112, ANIA_11118, ANIA_11165, ANIA_11169,
ANIA_11185, ANIA_11195, ANIA_11216, ANIA_11222, ANIA_11793, ANIA_12314, ANIA_13001, apdR, atnN, clcA, dbaA, farA, farB1, hacA, jhd1, mdpE, nirA, prtT, qutA, sclB, xlnR

Further genes annotated to more specific terms (26):
- ANIA_00885 (putative homeobox and C2H2 transcription factor)
- ANIA_01962 (putative HMG box transcriptional regulator)
- ANIA_02020 (protein ahpA)
- ANIA_03154 (protein rgdA)
- ANIA_03549 (HMG-box domain-containing protein)
- ANIA_03578 (CCCH zinc finger and SMR domain protein)
- ANIA_04062 (uncharacterized protein)
- ANIA_04361 (protein metR)
- ANIA_04878 (grainyhead-like protein)
- ANIA_04900 (protein meaB)
- ANIA_05349 (uncharacterized protein)
- ANIA_06503 (C2H2-type zinc finger protein)
- ANIA_06715 (putative APSES transcription factor (MbpA))
- ANIA_06806 (uncharacterized protein)
- ANIA_06828 (putative GATA transcription factor (Ams2))
- ANIA_08092 (uncharacterized protein)
- ANIA_08663 (putative C2H2 finger domain protein)
- ANIA_08772 (protein zipB)
- ANIA_10334 (homeobox domain-containing protein)
- crzA (protein crzA)
- flbB (protein flbB)
- hapX (bZIP transcription factor HapX)
- kapC
- MAT2 (protein MAT2)
- rsmA (protein rsmA)
- znfA (putative C2H2 finger domain protein)
